PMC8452921-Table 2.XLS-down L P Vs L D-Unnamed 8
Homo sapiens, Enrichr library Rummagene signatures

Study: PMC8452921
Set type: gene sets mined from supplementary tables of open-access papers
Resource: https://rummagene.com/

Labelled down (692):
BEND5, H1-2, PLPP2, FOXS1, XIRP1, PTPRO, CT45A6, BCAR1, CRABP2, DRD5, RILPL2, CFAP44, OR10J1, CD8B2, HYAL1, EEF1E1, MGAT4C, LRRC34, FOXP4, CSMD2, ADGRB1, TATDN3, COQ10A, BTBD7, KIR2DS3,
OR4F3, SPATA22, TMEM106C, SDCBP2, RPSA2, TMEM44, SYNPO2, MS4A6E, EMC3, CCDC159, LAMC2, LCN15, KDM5D, HOXC8, MAGEB16, CD80, GCOM1, PCDHB2, SSX2, SPATA31A6, ENAH, NIPSNAP3A, OR4F21, OR1A2, SPI1,
SPATA31E1, DECR2, EIF3E, SSX2B, OR51T1, ASB12, OR4F29, DLEC1, FBLN7, CHST9, CEACAM16, BANF2, CFAP65, ST14, CDC42EP4, MAP4, ANKRD1, LILRA6, IL4I1, LILRB5, CDK16, AKR1B15, KIR2DL2, SLC15A3, HTATIP2,
BORCS7, KIR3DL3, EDF1, SIGLEC5, RXFP2, NCR1, CCDC166, HDDC2, DBP, IKBKG, ZNF32, NT5C1B-RDH14, TXNDC9, OR52E6, BICRAL, PLEKHD1, SSX8P, ITPKB, DLK2, DMTF1, SLC38A6, TAS2R20, H2BC5, LILRA3, NUTM2D,
TSPAN8, CLK1, ADAMTS17, LYSET, LYNX1, IMPA1, ATP6V1G2, CYP2A7, REG4, LILRB2, KBTBD11, GRIA1, FHIP1A, CCND3, SULT2B1, ADSL, SUGCT, TIMM8A, ISM2, MMP13, ATP23, GLIS1, N4BP2L2, RPUSD4, OPN1LW,
RPTN, KIR2DS5, AKAIN1, PEX2, ZNF268, SMIM20, RPL31, NPY, RAET1E, FUT2BP, ZNF665, ASCL2, PRDX4, THTPA, IFIT1, SYBU, OR10H3, WIPI2, DPP6, NGF, RGR, ZGPAT, CT45A5, CELF6, ZNF333,
SSBP4, SSX5, KLKB1, MLXIPL, TET2, IFIT1B, KIR2DL5B, MPZL3, TMEM100, DUSP11, OPALIN, CX3CR1, PYM1, WNT3A, NAMPT, IRAK1BP1, ING4, SYT4, FGF17, INO80B, ELF5, SSX1, EDA, PRRG2, PIGY,
AP3S2, CD5, HS3ST1, HNRNPC, TMEM250, PTGR3, ETFRF1, H2AZ2, KRT20, RALGPS1, RNF183, EGFR, EQTN, TKTL1, HGD, ZNF511, IL11RA, SSX4, TAS2R45, LRRN3, SGPP2, GDAP1, HTR5A, TAS2R36, IFT122,
KRTAP9-4, CLEC7A, HNF4A, IKZF1, PIK3R1, ZCCHC17, RTN4R, KRTAP9-8, LRRC18, ART5, BHLHA9, BEND2, HAVCR1, ZMAT4, KCTD4, CELF2, LILRA2, TRIM13, NUTM2F, NOXO1, MTHFD1L, CREBL2, CHM, SOX8, GRP,
PDE5A, NUTM2E, SGCD, BARD1, GLRX5, STOX2, ZNF484, EID3, MYNN, TSSK1A, UBASH3A, CIAO2A, LILRB1, OPN1MW3, MMRN1, SALL4, ADCY6, CT45A9, VSX1, THG1L, XRCC4, PLCH1, NGDN, KRTAP9-9, NRG2,
BEX1, ZNF446, WDR89, MOB1A, SPATA31A7, KRTAP9-6, FYB1, DUSP26, PSCA, UGT1A7, OLIG3, SYS1, SLC22A13, CEP43, NABP2, OR4F16, DDIT3, SFTPB, CT45A1, KCNJ4, CAMK2A, ATP5F1C, HCST, ZCCHC12, CLDN1,
DMRTB1, OR1A1, CD8B, CTSK, OMD, RBP1, DDR1, CELSR1, SPATC1L, H2AC8, DPEP1, CALM2, SPON2, NUTM2A, FHL3, MMP7, SRBD1, PGA5, KIR2DL5A, PIH1D2, KIRREL2, PYROXD2, NEUROD2, HILPDA, NXNL2,
NUTM2G, DLL3, SSX3, BCDIN3D, KRCC1, CT45A2, ABR, KHDC1, KLK15, TAS2R33, DEF8, SSX9P, LGALS12, FBXO4, CT45A8, P2RX6, SIGLEC14, KRTAP6-3, KCNIP4, KLRC1, HNRNPCL1, GARIN1B, CHKB, CD84, VDAC3,
LYNX1-SLURP2, MARCHF2, PHYHD1, GTPBP10, FBXL16, TRIQK, AGAP2, GNGT2, PROK2, CROT, SMCO3, IL4R, BTBD18, CAPN12, IL18, LMX1B, SCARF1, CNGA3, ACE, KRTAP6-1, LARGE2, OXSM, HNRNPCL4, OPRM1, MAGEH1,
ESYT3, CR1, AFF3, DOK5, TAS2R50, LANCL3, AGBL1, ALDOB, TSLIG3C, NUTM1, RIMS4, CR1L, DIO3, SPATA31C1, TCEAL1, CNBD2, KIR2DL4, CD96, PHKG1, RPP25L, FAM110B, TAS2R30, NSMCE4A, ACSM5, SLC29A2,
LIAS, MYLK2, YEATS4, PPP1R9A, NAT8, TEX9, ASPNAT, EFCAB7, SPATA31A1, HAUS1, OTOL1, BEX4, CYP2A6, KIR3DS1, UBE2U, AFAP1L2, RP9, BTC, ATP1A4, FKBPL, INSM1, ACTR10, PARP16, CDK2, KIF3A,
MARCHF1, CSRP2, PSMC6, SLC6A9, DYRK1A, CTHRC1, SPRED3, BEX2, SPATA31C2, NXNL1, NKX2-5, KIR3DL2, ICA1L, ARRB2, GSG1L, ZNF347, CDKL4, CALML4, KRTAP6-2, SLC40A1, TMEM38A, PRR29, CCNDBP1, RASSF1, GABRG2,
LILRA1, ELP6, NIPSNAP3B, ADAM11, BRF2, LHX9, HOPX, PIGQ, ART4, BDH2, POU4F2, RCC1, TAS2R46, PHB2, NAA38, SNX3, SACK1F, FTH1P19, ZNF160, TAF9B, PSMB10, ASPN, CT45A7, LAMTOR3, OPN1MW2,
PNPLA5, RPSA, IFNLR1, COPS2, GATA3, KRT81, PGBD1, IFI44, NAT8B, ENG, LUM, SLN, KHDC1L, KIR2DL1, DYNC2LI1, KIR2DP1, GFRA2, GDF3, KRTAP9-7, PEX26, TNNT3, MED7, MS4A6A, ADPRM, RGS3,
CAVIN4, OPN1MW, SLC29A4, PGA4, POU4F1, CIRSR, EPS15L1, TRIM17, KIR2DS1, KRTAP9-2, SELL, SSX7, CNNM1, SPAG11A, FTHL17, SLC2A14, ACOXL, GIN1, PCSK2, LPAR6, CRBN, PPA2, CRADD, VEGFB, RMDN2,
NT5C1B, KDM4C, PCSK6, CAMLG, UBE2E1, CCNB1IP1, SIPA1L1, HSD17B11, TAS2R19, SPTBN2, EIF4A1, HOXB6, CDC50B, NFX1, KIR2DS4, ITM2A, ANXA2R, COQ5, TEDC1, GRHL3, ANXA3, PGBD2, ADORA2A, TMEM270, KIAA0513,
KRTAP9-3, MESP2, OR4K15, MYZAP, OLR1, IRF6, YAF2, PRIM1, PPP1R3C, PRSS35, LRCH1, ITFG2, PTPRH, SYK, BST1, IFT43, ZNF276, SPAG11B, TCL1A, RBPMS2, SSX4B, SETMAR, KLRC4, SPATA9, SPRR4,
OR52N2, CDK4, SLC25A26, RBP3, SPATA31A3, RAET1L, NLRP3, CABCOCO1, RNF103-CHMP3, AKR1B10, MFAP2, FBXO25, CCK, PLA2G4E, SLC22A1, BTF3, CDC37L1, LILRA4, TRAIP, PQBP1, PPIE, UGT1A8, CA13, RAET1G, ZCCHC18,
TAF11, TNFAIP8, MED30, KIAA0319, NPRL3, PDE9A, LTK, TAS2R31, SEMA6C, AMDHD1, ODAPH, EVI2A, PTN, CASS4, MBTD1, FASTKD4, NUTM2B, COQ7, HOXC4, ABTB3, BPIFB1, POM121L12, MLF1, VCPKMT, ARX,
OR52E8, PLA2G2E, KIR2DL3, ORC6, CHMP3, ACCSL, PRDM10, CCT6B, IL3, OVOL1, RTEL1, CAPZA2, IFRD1, CCDC89, OGFOD3, CT45A10, SULT1E1, UGT1A9, ZC3H18, INTS6, SOWAHD, CT45A3, N4BP2L1, PRODH, PIWIL1,
TMEM208, MYOG, KIR3DL1, TOR4A, FEV, RLBP1, POLR2M, PGA3, PKIG, RIBC1, SPATA31A5, ANKRD37, PROCA1, MANEAL, CREBBP, U2AF1L4, KIR2DS2, NFYB, RARA, LARP7, RWDD3, CD244, PRR19, RERG, UNC13D,
TMEM42, TMEM17, ASB4, PARP9, KIR3DP1, HAT1, FUT2, ZMYM3, KIAA1210, TSSK1B, HOXD13, RPL28, IL5, ALOX5AP, PFN2, CCDC126, TYRP1, VASH2, EFCAB12, MGP, ZNF136, UGT1A10, ANKFY1, CFAP300, SLC2A3,
H2AC4, SLC39A14, IFI30, WWC1, PALM3, METTL18, CYP2A13, ADA, TAS2R43, HNRNPCL2, FANK1, GYPC, OR10H4, FRRS1L, SSX6P, WBP1, HYI
